Organism: Homo sapiens
Source: Enrichr library Azimuth 2023
Set type: marker genes of a cell type
Resource: https://azimuth.hubmapconsortium.org/

Genes (9):
ACKR1 CLEC14A GNG11 IGFBP7 MGP PECAM1 RAMP2 RAMP3 SPARCL1

Gene set: Lung V2 (HLCA)-ann Level 3-EC Venous
